microRNA set: TP53BP2
Species: Homo sapiens
Database: miEAA, NPInter mature

microRNAs (4):
hsa-miR-602, hsa-miR-370-3p, hsa-miR-877-3p, hsa-miR-1277-3p
